cell development variant WBPhenotype:0000529
Caenorhabditis elegans, WormEnrichr library RNAi Phenotypes WormBase 2018

Set type: genes associated with a phenotype

Genes (43):
W03C9.5, rab-8, rab-7, fos-1, spt-5, osm-9, unc-94, cdh-3, rab-11.1, unc-71, sem-5, ctsa-1.1, nex-1, him-4, unc-64, rab-10, egl-43, rsef-1, F55C7.2, unc-108, lin-3, rho-1, rab-11.2, rab-6.1, pkc-1,
gsp-1, R08F11.1, aff-1, dog-1, athp-1, rab-5, ser-2, zmp-1, F10C2.3, mig-10, unc-73, F41C3.2, egl-15, unc-13, EGAP1.5, unc-53, rab-6.2, rab-1
